# SB-221466

Organism: Homo sapiens
Source: Probes & Drugs

Targets (7):
- CSNK1A1 (casein kinase 1 alpha 1): inhibitor; biochemical pActivity 6.16
- CSNK1D (casein kinase 1 delta): inhibitor; biochemical pActivity 7.42
- CSNK1E (casein kinase 1 epsilon): inhibitor; biochemical pActivity 7.18
- MAPK11 (mitogen-activated protein kinase 11): inhibitor; biochemical pActivity 6.02
- MAPK14 (mitogen-activated protein kinase 14): inhibitor; biochemical pActivity 7.73
- MAPKAPK2 (MAPK activated protein kinase 2): inhibitor; biochemical pActivity 7.05
- RIPK2 (receptor interacting serine/threonine kinase 2): inhibitor; biochemical pActivity 6.27
